Organism: Mus musculus
Source: Alliance of Genome Resources curated wild-type expression
Aspect: anatomical structure

Genes expressed here (4):
- Bcl11b (B cell leukemia/lymphoma 11B): (TS26, immunohistochemistry) PMID:25511173
- Bmp4 (bone morphogenetic protein 4): (TS25, RNA in situ) PMID:10467942
- Fgf20 (fibroblast growth factor 20): (TS25, RNA in situ) PMID:11900978
- Fgf9 (fibroblast growth factor 9): (TS25, RNA in situ) PMID:11900978

Structure: lambdoid suture
Identifier: EMAPA:19227
Parent terms: is a cranial suture
